Set: Vitamin B-complex deficiencies
Species: Homo sapiens
Database: Enrichr library PheWeb 2019
Set type: genes mapped to variants associated with a trait
Resource: http://pheweb.sph.umich.edu/

Genes (28):
PRKG1, ILRUN, NOVA2, RBFOX1, BLTP3A, CLDN10, CCDC39, SNRPC, CRACR2A, BANK1, NAMPTP1, IGHD1OR15-1B, APBA1, RNASEH1, GRIN3A, CDH9, C18ORF21, PBX1, LRRC4C, GBE1, EXTL3, NLRP3, FSCB, ADGRL4, RPRD1A,
NANOS2, AGK, SCUBE3
